microRNA set: endoplasmic reticulum tubular network (GO:0071782)
Species: Homo sapiens
Database: miEAA, GO Annotations indirect mature

microRNAs (648):
hsa-let-7a-5p, hsa-let-7b-3p, hsa-let-7b-5p, hsa-let-7c-5p, hsa-let-7d-5p, hsa-let-7e-5p, hsa-let-7f-5p, hsa-let-7g-5p, hsa-let-7i-5p, hsa-miR-1-3p, hsa-miR-100-3p, hsa-miR-101-3p, hsa-miR-103a-3p, hsa-miR-106a-5p, hsa-miR-106b-5p, hsa-miR-107, hsa-miR-10a-3p, hsa-miR-10a-5p, hsa-miR-1200, hsa-miR-1207-3p, hsa-miR-1207-5p, hsa-miR-1208, hsa-miR-122-5p, hsa-miR-1228-3p, hsa-miR-1229-3p,
hsa-miR-1233-5p, hsa-miR-1236-3p, hsa-miR-1237-3p, hsa-miR-124-3p, hsa-miR-1244, hsa-miR-1247-5p, hsa-miR-1248, hsa-miR-1251-3p, hsa-miR-1251-5p, hsa-miR-1252-5p, hsa-miR-1257, hsa-miR-125b-5p, hsa-miR-1260b, hsa-miR-1263, hsa-miR-1272, hsa-miR-1273h-5p, hsa-miR-1276, hsa-miR-128-3p, hsa-miR-1281, hsa-miR-1285-3p, hsa-miR-1285-5p, hsa-miR-129-5p, hsa-miR-1291, hsa-miR-1292-3p, hsa-miR-1294,
hsa-miR-1296-5p, hsa-miR-1301-3p, hsa-miR-1304-3p, hsa-miR-1305, hsa-miR-1307-3p, hsa-miR-130a-3p, hsa-miR-130a-5p, hsa-miR-130b-3p, hsa-miR-132-3p, hsa-miR-1323, hsa-miR-133a-3p, hsa-miR-135a-3p, hsa-miR-136-5p, hsa-miR-138-1-3p, hsa-miR-139-3p, hsa-miR-140-5p, hsa-miR-142-5p, hsa-miR-143-5p, hsa-miR-145-5p, hsa-miR-148a-3p, hsa-miR-148a-5p, hsa-miR-148b-3p, hsa-miR-149-3p, hsa-miR-149-5p, hsa-miR-150-3p,
hsa-miR-150-5p, hsa-miR-152-3p, hsa-miR-153-3p, hsa-miR-153-5p, hsa-miR-155-5p, hsa-miR-15a-5p, hsa-miR-15b-5p, hsa-miR-16-2-3p, hsa-miR-16-5p, hsa-miR-17-5p, hsa-miR-181b-5p, hsa-miR-183-5p, hsa-miR-185-5p, hsa-miR-186-5p, hsa-miR-187-5p, hsa-miR-188-3p, hsa-miR-18a-3p, hsa-miR-1909-3p, hsa-miR-190a-3p, hsa-miR-1911-3p, hsa-miR-1913, hsa-miR-1914-3p, hsa-miR-192-5p, hsa-miR-193b-3p, hsa-miR-194-3p,
hsa-miR-195-3p, hsa-miR-195-5p, hsa-miR-196a-3p, hsa-miR-196a-5p, hsa-miR-196b-5p, hsa-miR-1972, hsa-miR-19a-3p, hsa-miR-19b-3p, hsa-miR-200b-3p, hsa-miR-202-3p, hsa-miR-202-5p, hsa-miR-203a-3p, hsa-miR-204-5p, hsa-miR-208a-5p, hsa-miR-208b-5p, hsa-miR-20a-5p, hsa-miR-20b-3p, hsa-miR-20b-5p, hsa-miR-21-5p, hsa-miR-210-5p, hsa-miR-211-3p, hsa-miR-211-5p, hsa-miR-2116-5p, hsa-miR-212-3p, hsa-miR-215-5p,
hsa-miR-216b-5p, hsa-miR-218-5p, hsa-miR-219a-2-3p, hsa-miR-22-5p, hsa-miR-221-3p, hsa-miR-222-3p, hsa-miR-2276-3p, hsa-miR-23a-3p, hsa-miR-23b-3p, hsa-miR-23c, hsa-miR-24-3p, hsa-miR-2681-5p, hsa-miR-26a-5p, hsa-miR-26b-5p, hsa-miR-27a-3p, hsa-miR-27b-3p, hsa-miR-2861, hsa-miR-296-5p, hsa-miR-299-5p, hsa-miR-301a-3p, hsa-miR-301b-3p, hsa-miR-302c-5p, hsa-miR-30a-3p, hsa-miR-30a-5p, hsa-miR-30b-3p,
hsa-miR-30b-5p, hsa-miR-30c-1-3p, hsa-miR-30c-2-3p, hsa-miR-30c-5p, hsa-miR-30d-3p, hsa-miR-30d-5p, hsa-miR-30e-3p, hsa-miR-30e-5p, hsa-miR-31-3p, hsa-miR-31-5p, hsa-miR-3120-3p, hsa-miR-3121-3p, hsa-miR-3122, hsa-miR-3126-5p, hsa-miR-3127-3p, hsa-miR-3127-5p, hsa-miR-3129-3p, hsa-miR-3135b, hsa-miR-3140-3p, hsa-miR-3143, hsa-miR-3145-3p, hsa-miR-3146, hsa-miR-3148, hsa-miR-3149, hsa-miR-3150b-3p,
hsa-miR-3153, hsa-miR-3163, hsa-miR-3179, hsa-miR-3180-5p, hsa-miR-3184-5p, hsa-miR-3187-5p, hsa-miR-3190-3p, hsa-miR-3192-3p, hsa-miR-3194-3p, hsa-miR-3202, hsa-miR-320a-3p, hsa-miR-324-3p, hsa-miR-324-5p, hsa-miR-325, hsa-miR-328-3p, hsa-miR-328-5p, hsa-miR-329-3p, hsa-miR-329-5p, hsa-miR-330-3p, hsa-miR-335-3p, hsa-miR-335-5p, hsa-miR-337-3p, hsa-miR-338-5p, hsa-miR-33a-5p, hsa-miR-33b-5p,
hsa-miR-340-5p, hsa-miR-34a-3p, hsa-miR-34a-5p, hsa-miR-34b-3p, hsa-miR-34c-3p, hsa-miR-34c-5p, hsa-miR-3529-3p, hsa-miR-3606-3p, hsa-miR-3609, hsa-miR-3611, hsa-miR-3613-3p, hsa-miR-3614-5p, hsa-miR-3616-3p, hsa-miR-362-3p, hsa-miR-3652, hsa-miR-3655, hsa-miR-3658, hsa-miR-3663-3p, hsa-miR-3664-5p, hsa-miR-3666, hsa-miR-3667-3p, hsa-miR-3671, hsa-miR-3672, hsa-miR-3675-3p, hsa-miR-3680-3p,
hsa-miR-3681-5p, hsa-miR-3688-5p, hsa-miR-3689a-3p, hsa-miR-3689b-3p, hsa-miR-3689c, hsa-miR-3689d, hsa-miR-369-3p, hsa-miR-3691-5p, hsa-miR-3714, hsa-miR-374a-3p, hsa-miR-374a-5p, hsa-miR-374b-5p, hsa-miR-375-3p, hsa-miR-376c-3p, hsa-miR-377-3p, hsa-miR-377-5p, hsa-miR-378a-5p, hsa-miR-383-3p, hsa-miR-3910, hsa-miR-3913-5p, hsa-miR-3915, hsa-miR-3923, hsa-miR-3925-3p, hsa-miR-3928-3p, hsa-miR-3941,
hsa-miR-3942-5p, hsa-miR-3943, hsa-miR-423-3p, hsa-miR-423-5p, hsa-miR-424-5p, hsa-miR-4252, hsa-miR-4258, hsa-miR-4265, hsa-miR-4267, hsa-miR-4270, hsa-miR-4271, hsa-miR-4276, hsa-miR-4284, hsa-miR-4289, hsa-miR-4292, hsa-miR-4295, hsa-miR-4296, hsa-miR-4299, hsa-miR-4306, hsa-miR-4311, hsa-miR-4316, hsa-miR-432-3p, hsa-miR-4322, hsa-miR-4323, hsa-miR-4324,
hsa-miR-4328, hsa-miR-4330, hsa-miR-4426, hsa-miR-4430, hsa-miR-4433a-5p, hsa-miR-4433b-5p, hsa-miR-4436b-3p, hsa-miR-4438, hsa-miR-4441, hsa-miR-4446-5p, hsa-miR-4455, hsa-miR-4458, hsa-miR-4476, hsa-miR-448, hsa-miR-4482-3p, hsa-miR-4484, hsa-miR-4485-5p, hsa-miR-4496, hsa-miR-449a, hsa-miR-449b-5p, hsa-miR-4500, hsa-miR-4501, hsa-miR-4505, hsa-miR-450a-1-3p, hsa-miR-450b-5p,
hsa-miR-4510, hsa-miR-451b, hsa-miR-452-5p, hsa-miR-4520-3p, hsa-miR-4524a-5p, hsa-miR-4524b-5p, hsa-miR-4525, hsa-miR-4528, hsa-miR-4533, hsa-miR-4534, hsa-miR-454-3p, hsa-miR-455-3p, hsa-miR-455-5p, hsa-miR-4632-5p, hsa-miR-4638-5p, hsa-miR-4643, hsa-miR-4644, hsa-miR-4646-3p, hsa-miR-4647, hsa-miR-4648, hsa-miR-4653-3p, hsa-miR-4654, hsa-miR-4655-5p, hsa-miR-4662a-5p, hsa-miR-4662b,
hsa-miR-4676-3p, hsa-miR-4677-5p, hsa-miR-4687-3p, hsa-miR-4691-5p, hsa-miR-4693-3p, hsa-miR-4694-3p, hsa-miR-4696, hsa-miR-4698, hsa-miR-4699-3p, hsa-miR-4700-3p, hsa-miR-4701-5p, hsa-miR-4703-3p, hsa-miR-4703-5p, hsa-miR-4704-3p, hsa-miR-4707-3p, hsa-miR-4708-3p, hsa-miR-4709-5p, hsa-miR-4712-5p, hsa-miR-4714-5p, hsa-miR-4716-3p, hsa-miR-4719, hsa-miR-4723-5p, hsa-miR-4725-3p, hsa-miR-4728-5p, hsa-miR-4731-5p,
hsa-miR-4735-5p, hsa-miR-4736, hsa-miR-4738-3p, hsa-miR-4743-5p, hsa-miR-4747-5p, hsa-miR-4755-5p, hsa-miR-4762-3p, hsa-miR-4763-3p, hsa-miR-4767, hsa-miR-4769-5p, hsa-miR-4775, hsa-miR-4784, hsa-miR-4786-5p, hsa-miR-4789-3p, hsa-miR-4793-3p, hsa-miR-4795-3p, hsa-miR-4796-3p, hsa-miR-4797-5p, hsa-miR-484, hsa-miR-485-5p, hsa-miR-486-3p, hsa-miR-488-5p, hsa-miR-495-3p, hsa-miR-497-5p, hsa-miR-498-5p,
hsa-miR-5006-3p, hsa-miR-5010-5p, hsa-miR-5011-5p, hsa-miR-503-5p, hsa-miR-504-3p, hsa-miR-504-5p, hsa-miR-5047, hsa-miR-506-3p, hsa-miR-507, hsa-miR-508-5p, hsa-miR-5089-5p, hsa-miR-5094, hsa-miR-513a-3p, hsa-miR-513a-5p, hsa-miR-513b-5p, hsa-miR-513c-3p, hsa-miR-514a-5p, hsa-miR-517-5p, hsa-miR-5189-5p, hsa-miR-5192, hsa-miR-5194, hsa-miR-5196-5p, hsa-miR-5197-3p, hsa-miR-519a-3p, hsa-miR-519b-3p,
hsa-miR-519c-3p, hsa-miR-519d-3p, hsa-miR-520a-5p, hsa-miR-520g-5p, hsa-miR-524-3p, hsa-miR-525-3p, hsa-miR-525-5p, hsa-miR-526b-3p, hsa-miR-526b-5p, hsa-miR-532-5p, hsa-miR-539-5p, hsa-miR-542-3p, hsa-miR-543, hsa-miR-544b, hsa-miR-545-3p, hsa-miR-548a-3p, hsa-miR-548ae-3p, hsa-miR-548ah-3p, hsa-miR-548ah-5p, hsa-miR-548aj-3p, hsa-miR-548am-3p, hsa-miR-548ao-5p, hsa-miR-548aq-3p, hsa-miR-548ar-3p, hsa-miR-548au-3p,
hsa-miR-548ax, hsa-miR-548az-3p, hsa-miR-548e-3p, hsa-miR-548f-3p, hsa-miR-548g-3p, hsa-miR-548j-3p, hsa-miR-548o-3p, hsa-miR-548p, hsa-miR-548v, hsa-miR-548x-3p, hsa-miR-551b-5p, hsa-miR-552-3p, hsa-miR-557, hsa-miR-5571-5p, hsa-miR-5580-3p, hsa-miR-5582-5p, hsa-miR-5583-3p, hsa-miR-5583-5p, hsa-miR-5584-3p, hsa-miR-5585-5p, hsa-miR-5586-3p, hsa-miR-5586-5p, hsa-miR-5589-5p, hsa-miR-5590-3p, hsa-miR-561-5p,
hsa-miR-564, hsa-miR-5680, hsa-miR-5681a, hsa-miR-5688, hsa-miR-5691, hsa-miR-5692a, hsa-miR-5692b, hsa-miR-5692c, hsa-miR-5693, hsa-miR-5696, hsa-miR-5698, hsa-miR-570-3p, hsa-miR-574-5p, hsa-miR-5787, hsa-miR-579-3p, hsa-miR-581, hsa-miR-583, hsa-miR-587, hsa-miR-590-3p, hsa-miR-593-5p, hsa-miR-595, hsa-miR-596, hsa-miR-599, hsa-miR-603, hsa-miR-605-5p,
hsa-miR-607, hsa-miR-6077, hsa-miR-6086, hsa-miR-6089, hsa-miR-612, hsa-miR-6127, hsa-miR-6129, hsa-miR-6130, hsa-miR-6133, hsa-miR-6134, hsa-miR-615-3p, hsa-miR-619-5p, hsa-miR-623, hsa-miR-627-3p, hsa-miR-633, hsa-miR-637, hsa-miR-642b-5p, hsa-miR-644a, hsa-miR-646, hsa-miR-6499-3p, hsa-miR-6500-3p, hsa-miR-6501-3p, hsa-miR-6504-3p, hsa-miR-6506-5p, hsa-miR-6507-3p,
hsa-miR-6507-5p, hsa-miR-6512-3p, hsa-miR-6513-3p, hsa-miR-6513-5p, hsa-miR-6516-5p, hsa-miR-655-5p, hsa-miR-656-3p, hsa-miR-661, hsa-miR-664b-3p, hsa-miR-6716-5p, hsa-miR-6720-5p, hsa-miR-6721-5p, hsa-miR-6722-3p, hsa-miR-6724-5p, hsa-miR-6731-5p, hsa-miR-6732-3p, hsa-miR-6733-5p, hsa-miR-6734-3p, hsa-miR-6734-5p, hsa-miR-6735-5p, hsa-miR-6738-5p, hsa-miR-6739-3p, hsa-miR-6739-5p, hsa-miR-6740-5p, hsa-miR-6741-3p,
hsa-miR-6741-5p, hsa-miR-6748-5p, hsa-miR-6752-3p, hsa-miR-6753-5p, hsa-miR-6754-5p, hsa-miR-6756-3p, hsa-miR-6758-5p, hsa-miR-6759-5p, hsa-miR-6760-5p, hsa-miR-6765-3p, hsa-miR-6768-5p, hsa-miR-6769a-3p, hsa-miR-6773-3p, hsa-miR-6773-5p, hsa-miR-6775-3p, hsa-miR-6778-3p, hsa-miR-6778-5p, hsa-miR-6779-5p, hsa-miR-6780a-3p, hsa-miR-6780a-5p, hsa-miR-6780b-5p, hsa-miR-6783-5p, hsa-miR-6785-5p, hsa-miR-6787-3p, hsa-miR-6788-5p,
hsa-miR-6789-3p, hsa-miR-6791-3p, hsa-miR-6791-5p, hsa-miR-6792-3p, hsa-miR-6793-5p, hsa-miR-6794-5p, hsa-miR-6795-5p, hsa-miR-6796-5p, hsa-miR-6798-5p, hsa-miR-6799-5p, hsa-miR-6802-5p, hsa-miR-6805-3p, hsa-miR-6807-5p, hsa-miR-6808-5p, hsa-miR-6815-5p, hsa-miR-6824-5p, hsa-miR-6829-3p, hsa-miR-6830-5p, hsa-miR-6832-3p, hsa-miR-6834-5p, hsa-miR-6838-5p, hsa-miR-6844, hsa-miR-6847-3p, hsa-miR-6849-3p, hsa-miR-6849-5p,
hsa-miR-6851-3p, hsa-miR-6851-5p, hsa-miR-6854-5p, hsa-miR-6856-5p, hsa-miR-6860, hsa-miR-6864-3p, hsa-miR-6865-5p, hsa-miR-6867-5p, hsa-miR-6870-5p, hsa-miR-6875-3p, hsa-miR-6875-5p, hsa-miR-6876-5p, hsa-miR-6878-5p, hsa-miR-6879-5p, hsa-miR-6880-5p, hsa-miR-6881-3p, hsa-miR-6883-5p, hsa-miR-6884-5p, hsa-miR-6885-5p, hsa-miR-6887-5p, hsa-miR-6890-3p, hsa-miR-6893-5p, hsa-miR-7-1-3p, hsa-miR-7-2-3p, hsa-miR-7-5p,
hsa-miR-708-5p, hsa-miR-7106-5p, hsa-miR-7109-5p, hsa-miR-7111-3p, hsa-miR-7111-5p, hsa-miR-7150, hsa-miR-7151-3p, hsa-miR-7156-3p, hsa-miR-7159-3p, hsa-miR-744-5p, hsa-miR-7515, hsa-miR-758-3p, hsa-miR-759, hsa-miR-766-3p, hsa-miR-769-5p, hsa-miR-770-5p, hsa-miR-7703, hsa-miR-7705, hsa-miR-7843-5p, hsa-miR-7845-5p, hsa-miR-7852-3p, hsa-miR-7974, hsa-miR-7977, hsa-miR-802, hsa-miR-8063,
hsa-miR-8065, hsa-miR-8066, hsa-miR-8074, hsa-miR-8082, hsa-miR-8083, hsa-miR-8085, hsa-miR-8485, hsa-miR-873-5p, hsa-miR-874-5p, hsa-miR-877-3p, hsa-miR-877-5p, hsa-miR-887-5p, hsa-miR-891a-3p, hsa-miR-892c-3p, hsa-miR-9-3p, hsa-miR-9-5p, hsa-miR-92a-3p, hsa-miR-93-5p, hsa-miR-939-3p, hsa-miR-940, hsa-miR-95-5p, hsa-miR-96-5p, hsa-miR-98-5p
